# detection of stimulus

Organism: Mus musculus
Source: Gene Ontology annotations
Aspect: biological process
Further genes annotated only to more specific terms: 1406
Evidence codes: IBA biological aspect of ancestor; IDA direct assay; IEA electronic annotation; ISO sequence orthology; ISS sequence or structural similarity

The series of events in which a stimulus is received by a cell or organism and converted into a molecular signal.

Genes annotated directly (5):
- Cadm1 (cell adhesion molecule 1): involved in, IDA PMID:15811952; IBA; IEA; ISO
- Crtam (cytotoxic and regulatory T cell molecule): involved in, IDA PMID:15811952; IEA; ISO; ISS PMID:15811952
- Pkd2 (polycystin 2, transient receptor potential cation channel): involved in, IEA
- Pkd2l1 (polycystic kidney disease 2-like 1): involved in, IEA
- Tlr4 (toll-like receptor 4): involved in, IEA

Identifier: GO:0051606
Synonyms: stimulus detection
Parent terms: is a response to stimulus
Child terms with annotated genes: detection of external stimulus (154); detection of abiotic stimulus (153); detection of chemical stimulus (1237); detection of biotic stimulus (44); detection of stimulus involved in sensory perception (1301)
